Organism: Candidozyma auris
Source: Gene Ontology annotations
Aspect: cellular component
Further genes annotated only to more specific terms: 393
Evidence codes: IDA direct assay; IEA electronic annotation

Genes annotated directly (1):
- CAS5 (Cas5p): located in, IDA PMID:34730409

Genes annotated directly: located in, IEA (242):
B9J08_000046 B9J08_000074 B9J08_000133 B9J08_000273 B9J08_000291 B9J08_000307 B9J08_000354 B9J08_000412 B9J08_000442 B9J08_000480 B9J08_000498 B9J08_000508 B9J08_000543 B9J08_000631 B9J08_000695 B9J08_000719 B9J08_000735 B9J08_000747 B9J08_000790 B9J08_000803 B9J08_000909 B9J08_000975 B9J08_001008 B9J08_001049 B9J08_001090
B9J08_001099 B9J08_001135 B9J08_001138 B9J08_001141 B9J08_001172 B9J08_001176 B9J08_001305 B9J08_001340 B9J08_001457 B9J08_001463 B9J08_001474 B9J08_001545 B9J08_001631 B9J08_001670 B9J08_001702 B9J08_001739 B9J08_001890 B9J08_001999 B9J08_002001 B9J08_002026 B9J08_002043 B9J08_002047 B9J08_002098 B9J08_002115 B9J08_002203
B9J08_002223 B9J08_002253 B9J08_002303 B9J08_002327 B9J08_002401 B9J08_002414 B9J08_002432 B9J08_002568 B9J08_002571 B9J08_002573 B9J08_002732 B9J08_002774 B9J08_002829 B9J08_002838 B9J08_002850 B9J08_003037 B9J08_003121 B9J08_003154 B9J08_003220 B9J08_003256 B9J08_003290 B9J08_003330 B9J08_003357 B9J08_003365 B9J08_003380
B9J08_003432 B9J08_003480 B9J08_003501 B9J08_003626 B9J08_003662 B9J08_003700 B9J08_003860 B9J08_003868 B9J08_003883 B9J08_003947 B9J08_004043 B9J08_004078 B9J08_004088 B9J08_004124 B9J08_004138 B9J08_004155 B9J08_004178 B9J08_004309 B9J08_004377 B9J08_004464 B9J08_004579 B9J08_004619 B9J08_004641 B9J08_004687 B9J08_004730
B9J08_004843 B9J08_004928 B9J08_004935 B9J08_004970 B9J08_005042 B9J08_005073 B9J08_005081 B9J08_005131 B9J08_005216 B9J08_005228 B9J08_005247 B9J08_005295 B9J08_005341 B9J08_005445 B9J08_005458 B9J08_005523 CJI97_000203 CJI97_000230 CJI97_000274 CJI97_000328 CJI97_000356 CJI97_000371 CJI97_000442 CJI97_000499 CJI97_000524
CJI97_000547 CJI97_000624 CJI97_000633 CJI97_000696 CJI97_000791 CJI97_000961 CJI97_000994 CJI97_000995 CJI97_001008 CJI97_001028 CJI97_001069 CJI97_001147 CJI97_001191 CJI97_001264 CJI97_001266 CJI97_001363 CJI97_001389 CJI97_001430 CJI97_001450 CJI97_001484 CJI97_001511 CJI97_001516 CJI97_001521 CJI97_001533 CJI97_001579
CJI97_001685 CJI97_001686 CJI97_001704 CJI97_001732 CJI97_001750 CJI97_001846 CJI97_001977 CJI97_002027 CJI97_002182 CJI97_002190 CJI97_002234 CJI97_002304 CJI97_002306 CJI97_002307 CJI97_002332 CJI97_002426 CJI97_002458 CJI97_002503 CJI97_002539 CJI97_002635 CJI97_002654 CJI97_002704 CJI97_002761 CJI97_002785 CJI97_002833
CJI97_002881 CJI97_003038 CJI97_003042 CJI97_003131 CJI97_003193 CJI97_003249 CJI97_003293 CJI97_003331 CJI97_003365 CJI97_003405 CJI97_003432 CJI97_003455 CJI97_003523 CJI97_003575 CJI97_003598 CJI97_003683 CJI97_003721 CJI97_003759 CJI97_003782 CJI97_003835 CJI97_003850 CJI97_003892 CJI97_003933 CJI97_003946 CJI97_004032
CJI97_004075 CJI97_004088 CJI97_004103 CJI97_004156 CJI97_004187 CJI97_004219 CJI97_004290 CJI97_004359 CJI97_004361 CJI97_004371 CJI97_004419 CJI97_004463 CJI97_004528 CJI97_004713 CJI97_004721 CJI97_004811 CJI97_004834 CJI97_004864 CJI97_004873 CJI97_004923 CJI97_005012 CJI97_005076 CJI97_005117 CJI97_005141 CJI97_005215
CJI97_005270 CJI97_005301 CJI97_005310 CJI97_005329 CJI97_005389 CJI97_005604 CJI97_005606 CJI97_005710 CNA1 CNB1 CYR1 ELM1 ERG12 MKC1 RAS1 TAO3 TPK2

GO term: cytoplasm
The contents of a cell excluding the plasma membrane and nucleus, but including other subcellular structures.
Identifier: GO:0005737
Parent terms: is a cellular anatomical structure; part of intracellular anatomical structure
Child terms with annotated genes: protein phosphatase type 1 complex (2); phagophore assembly site (2); mitochondrion (106); vacuole (38); endoplasmic reticulum (69); Golgi apparatus (42); cytosol (25); eukaryotic translation initiation factor 2 complex (1); eukaryotic translation initiation factor 3 complex (9); eukaryotic translation elongation factor 1 complex (2); cytoplasmic microtubule (8); cell cortex (81); alpha,alpha-trehalose-phosphate synthase complex (UDP-forming) (1); membrane coat (43); cytoplasmic vesicle (29); SMN-Sm protein complex (1); cytoplasmic ribonucleoprotein granule (2); microbody (17); tricarboxylic acid cycle heteromeric enzyme complex (4); perinuclear region of cytoplasm (10); signal recognition particle (9); cytosolic translation preinitiation complex (8); WASH complex (1); cytoplasmic region (43)
